Relations of Homo sapiens LILRA2 in curated interaction databases, through Pathway Commons

LILRA2 interacts with BIRC2 (HPRD) [PMID 12887920]; BIRC3 (HPRD) [PMID 12887920]; CASP8 (HPRD) [PMID 12887920]; EWSR1 (HPRD) [PMID 16189514]; FADD (HPRD) [PMID 12887920]; TNFRSF1A (HPRD) [PMID 12887920]; TRADD (HPRD) [PMID 12887920]; TRAF2 (HPRD) [PMID 12887920].